# phagocytes

Organism: Homo sapiens
Source: Harmonizome dataset GeneRIF Biological Term Annotations
Set type: biological term
Association: gene-biological term associations from literature-supported statements describing functions of genes
Measurement: association by literature curation

Genes (77):
- ABCC11 (ATP binding cassette subfamily C member 11)
- APP (amyloid beta precursor protein)
- CCL2 (C-C motif chemokine ligand 2)
- CD14 (CD14 molecule)
- CHRNA7 (cholinergic receptor nicotinic alpha 7 subunit)
- CR1 (complement C3b/C4b receptor 1 (Knops blood group))
- CRP (C-reactive protein)
- CSF1 (colony stimulating factor 1)
- CX3CR1 (C-X3-C motif chemokine receptor 1)
- CXCL8 (C-X-C motif chemokine ligand 8)
- CYBA (cytochrome b-245 alpha chain)
- CYBB (cytochrome b-245 beta chain)
- FAS (Fas cell surface death receptor)
- FCGR2A (Fc gamma receptor IIa)
- FCN1 (ficolin 1)
- FPR2 (formyl peptide receptor 2)
- GPR32 (G protein-coupled receptor 32)
- HDAC3 (histone deacetylase 3)
- HIF1A (hypoxia inducible factor 1 subunit alpha)
- HMGB1 (high mobility group box 1)
- HOXA10 (homeobox A10)
- HRG (histidine rich glycoprotein)
- HRH2 (histamine receptor H2)
- HRH4 (histamine receptor H4)
- HSH2D (hematopoietic SH2 domain containing)
- HSPD1 (heat shock protein family D (Hsp60) member 1)
- ICAM1 (intercellular adhesion molecule 1)
- IL10 (interleukin 10)
- IL1B (interleukin 1 beta)
- IL1RN (interleukin 1 receptor antagonist)
- IL22 (interleukin 22)
- IL4I1 (interleukin 4 induced 1)
- IL6 (interleukin 6)
- ITGAM (integrin subunit alpha M)
- JUN (Jun proto-oncogene, AP-1 transcription factor subunit)
- LTC4S (leukotriene C4 synthase)
- MAPK1 (mitogen-activated protein kinase 1)
- MAPK3 (mitogen-activated protein kinase 3)
- MAPK8 (mitogen-activated protein kinase 8)
- MMP1 (matrix metallopeptidase 1)
- MMP7 (matrix metallopeptidase 7)
- MPO (myeloperoxidase)
- NCR1 (natural cytotoxicity triggering receptor 1)
- NOD2 (nucleotide binding oligomerization domain containing 2)
- NOX1 (NADPH oxidase 1)
- NOX4 (NADPH oxidase 4)
- P2RX7 (purinergic receptor P2X 7)
- PAK1 (p21 (RAC1) activated kinase 1)
- PECAM1 (platelet and endothelial cell adhesion molecule 1)
- PPARG (peroxisome proliferator activated receptor gamma)
- PPBP (pro-platelet basic protein)
- PTAFR (platelet activating factor receptor)
- PTGES (prostaglandin E synthase)
- PTGS2 (prostaglandin-endoperoxide synthase 2)
- RAC1 (Rac family small GTPase 1)
- S100A12 (S100 calcium binding protein A12)
- S100A8 (S100 calcium binding protein A8)
- S100A9 (S100 calcium binding protein A9)
- SERPINB9 (serpin family B member 9)
- SLC40A1 (solute carrier family 40 member 1)
- SP1 (Sp1 transcription factor)
- SP3 (Sp3 transcription factor)
- SPN (sialophorin)
- STAT3 (signal transducer and activator of transcription 3)
- TIMP1 (TIMP metallopeptidase inhibitor 1)
- TLR4 (toll like receptor 4)
- TLR8 (toll like receptor 8)
- TNF (tumor necrosis factor)
- TNFSF15 (TNF superfamily member 15)
- TUB (TUB bipartite transcription factor)
- TULP1 (TUB like protein 1)
- VAV1 (vav guanine nucleotide exchange factor 1)
- VIM (vimentin)
- VSTM1 (V-set and transmembrane domain containing 1)
- XDH (xanthine dehydrogenase)
- ZFP36 (ZFP36 zinc finger CCCH-type)
- ZNF175 (zinc finger protein 175)
